GO term: phosphoenolpyruvate carboxykinase (GTP) activity
Species: Canis lupus familiaris
Database: Gene Ontology annotations
Description: Catalysis of the reaction: GTP + oxaloacetate = GDP + phosphoenolpyruvate + CO2.
Identifier: GO:0004613
Synonyms: phosphoenolpyruvate carboxylase (GTP)
Parent terms: is a phosphoenolpyruvate carboxykinase activity
Aspect: molecular function
Evidence codes: IBA biological aspect of ancestor; IEA electronic annotation

Genes annotated directly (2):
- PCK2 (phosphoenolpyruvate carboxykinase 2, mitochondrial): enables, IEA
- PCK1 (phosphoenolpyruvate carboxykinase 1): enables, IEA; IBA
